# regulation of neurotransmitter receptor activity (GO:0099601)

Organism: Caenorhabditis elegans
Source: WormEnrichr library GO Biological Process GeneRIF
Set type: genes linked to the term through PubMed papers that mention both

Genes (34):
glr-1, wwp-1, nca-2, kcc-2, vav-1, rab-6.2, slo-2, eat-2, ubc-18, sphk-1, cdk-5, gar-3, ser-7, ser-1, npr-9, unc-73, dop-3, gcy-35, crh-1, cmk-1, grk-2, atg-18, gar-2, ric-3, dnj-17,
pkc-2, unc-63, uev-1, acr-16, daf-2, acr-12, vig-1, bath-42, abts-1
